Set: Regulation of Blood Vessel Endothelial Cell Migration (GO:0043535)
Species: Homo sapiens
Database: Enrichr library GO Biological Process 2026
Set type: genes annotated to a Gene Ontology biological process
Resource: http://www.geneontology.org/

Genes (58):
ACVRL1, ADAM17, AGTR2, AKT1, AKT2, AKT3, AMOT, ANGPT1, ANGPT2, ANGPT4, APOE, ATP2B4, ATP5F1A, ATP5F1B, CD40, CSNK2B, EPHA2, ETS1, FGF18, FGF2, FGFR1, GAB1, GADD45A, GATA2, GDF2,
HIF1A, HMGB1, HRG, HSPB1, JUP, KDR, MAP2K3, MAPK14, MECP2, MEF2C, NF1, NOS3, P2RX4, PDGFB, PDPK1, PLCG1, PLG, PPARG, PRCP, PRKCA, PRKD1, PRKD2, RGCC, SH3BP1, SIRT1,
SP1, STAT5A, TGFB1, THBS1, TMSB4X, TNF, VASH1, VEGFA
